Gene set: MP:0005503 abnormal tendon morphology
Species: Mus musculus
Database: Enrichr library MGI Mammalian Phenotype 2017
Set type: genes associated with a phenotype

Genes (17):
- Col14a1 (collagen, type XIV, alpha 1)
- Comp (cartilage oligomeric matrix protein)
- Tnmd (tenomodulin)
- Dcn (decorin)
- Lum (lumican)
- Thbs2 (thrombospondin 2)
- Pcolce (procollagen C-endopeptidase enhancer protein)
- Mkx (mohawk homeobox)
- Atp7a (ATPase, copper transporting, alpha polypeptide)
- Scx (scleraxis scleraxis bHLH transcription factor)
- Col1a2 (collagen, type I, alpha 2)
- Fmod (fibromodulin)
- Fbn1 (fibrillin 1)
- Ptch1 (patched 1)
- Pax9 (paired box 9)
- P3h1 (prolyl 3-hydroxylase 1)
- Col6a3 (collagen, type VI, alpha 3)
